# beta3-adrenergic receptor activity

Organism: Xenopus tropicalis
Source: Gene Ontology annotations
Aspect: molecular function
Evidence codes: IBA biological aspect of ancestor

Combining with epinephrine or norepinephrine to initiate a change in cell activity via activation of a G protein, with pharmacological characteristics of beta3-adrenergic receptors.

Genes annotated directly (1):
- adrb1 (adrenoceptor beta 1): enables, IBA

Identifier: GO:0015052
Synonyms: beta3 adrenoceptor
Parent terms: is a beta-adrenergic receptor activity
